# abnormal small intestine crypts of Lieberkuhn morphology

Organism: Mus musculus
Source: Mouse Genome Informatics, Mammalian Phenotype annotations of single-gene genotypes

any structural anomaly of the parallel, tubular, epithelial pits (crypts) with openings at the bases of the small intestinal villi; their thin walls are formed by columnar epithelial cells: mostly undifferentiated stem and intermediate cells and an increasing number of mucus-secreting goblet cells as the small intestine proceeds distally, all of which migrate out of the glands onto the villi, but also protein- (enzyme-) secreting Paneth cells that remain in the glands

Genes whose perturbation gives this phenotype (16):
- Ap1m2 (adaptor protein complex AP-1, mu 2 subunit): Ap1m2<tm1.1Ohno>/Ap1m2<tm1.1Ohno> PMID:23684748
- B4galt1 (UDP-Gal:betaGlcNAc beta 1,4- galactosyltransferase, polypeptide 1): B4galt1<tm1Yiw>/B4galt1<tm1Yiw> PMID:9155011
- Bcl2 (B cell leukemia/lymphoma 2): Bcl2<tm1Tsu>/Bcl2<tm1Tsu> PMID:7812968
- Ca9 (carbonic anhydrase 9): Car9<tm1Spas>/Car9<tm1Spas> PMID:16217040
- Cftr (CF transmembrane conductance regulator): Cftr<tm2Cam>/Cftr<tm2Cam> PMID:7545494; Cftr<tm1Eur>/Cftr<tm1Eur> PMID:22711878
- Cldn15 (claudin 15): Cldn15<tm1Sats>/Cldn15<tm1Sats> PMID:18242218
- Enpp7 (ectonucleotide pyrophosphatase/phosphodiesterase 7): Enpp7<tm1Rudd>/Enpp7<tm1Rudd> PMID:21177474
- Fgf9 (fibroblast growth factor 9): Fgf9<tm1Dor>/Fgf9<tm1Dor> PMID:18653563
- Foxl1 (forkhead box L1): Foxl1<tm1Khk>/Foxl1<tm1Khk> PMID:9203584
- Mcm2 (minichromosome maintenance complex component 2): Mcm2<tm1(cre/ERT2)Scpr>/Mcm2<tm1(cre/ERT2)Scpr> PMID:17717065
- Mex3a (mex3 RNA binding family member A): Mex3a<tm1.1(KOMP)Vlcg>/Mex3a<tm1.1(KOMP)Vlcg> PMID:32052574
- Myc (Myc proto-oncogene, bHLH transcription factor): Myc<tm1.1Itl>/Myc<tm1.1Itl> PMID:22826434
- Ptgs1 (prostaglandin-endoperoxide synthase 1): Ptgs1<tm1Unc>/Ptgs1<tm1Unc> PMID:11052981
- Rc3h1 (RING CCCH (C3H) domains 1): Rc3h1<san>/Rc3h1<san> PMID:23451046
- Slc6a4 (solute carrier family 6 (neurotransmitter transporter, serotonin), member 4): Slc6a4<tm1Kpl>/Slc6a4<tm1Kpl> PMID:27111230; Slc6a4<tm2.1Rbl>/Slc6a4<tm2.1Rbl> PMID:27111230
- Stx2 (syntaxin 2): Stx2<tm1Dcru>/Stx2<tm1Dcru> PMID:16710473; Stx2<tm1Dcru>/Stx2<+> PMID:16710473

Further genes annotated to more specific terms (18):
Agr2, Atg16l1, Cbfa2t2, Fen1, Gatm, Gpx1, Hprt1, Htr2a, Lpo, Nkx2-3, Nrip1, Rnase4, Sec23b, Slc9a8, Spdef, Tvp23b, Usp22, Yipf6

Identifier: MP:0004841
Synonyms: abnormal glandulae intestini tenuis morphology; abnormal small intestine crypt morphology; abnormal small intestine gland morphology
Parent terms: is a abnormal crypts of Lieberkuhn morphology; is a abnormal small intestine morphology
Child terms with annotated genes: abnormal Paneth cell morphology (17); abnormal ileum crypts of Lieberkuhn morphology (2); abnormal duodenum crypts of Lieberkuhn morphology (2); abnormal jejunum crypts of Lieberkuhn morphology (3)
